# plasma membrane fusion (GO:0045026)

Organism: Caenorhabditis elegans
Source: WormEnrichr library GO Biological Process AutoRIF Predicted zscore
Set type: genes predicted for the term from their co-expression with genes already linked to it

Genes (200):
abts-3, acy-1, acy-3, aex-3, agr-1, apl-1, asd-2, atgp-1, B0198.3, bam-2, bug-1, C02B10.3, C11E4.6, C14A4.12, C29H12.6, C35E7.4, camt-1, ccb-1, cdh-9, cdka-1, cfi-1, che-3, ckr-2, clc-6, clip-1,
cmk-1, cpna-5, ctbp-1, daf-19, daf-5, ddr-2, deb-1, dep-1, dgk-1, dlk-1, dsh-1, dyc-1, efn-2, egl-15, egl-19, egl-2, egl-30, egl-44, egl-8, ephx-1, exc-5, exc-7, F07C6.4, F10E7.9, F10G8.8,
F11D5.1, F14B8.5, F25F8.1, F26F12.3, F28E10.1, F32B5.7, F33G12.6, F42C5.9, F43B10.1, F54E4.3, F57A8.1, fln-2, fmil-1, frm-3, frm-7, gbb-1, gfrl-1, gid-2, gogo-1, gpa-7, gpb-1, H10E21.5, hda-4, hif-1, hlb-1,
hlh-30, inx-1, inx-5, jac-1, jip-1, jmjd-3.1, jnk-1, jph-1, K02A6.3, K05F1.6, K09F5.6, kin-2, kin-29, klc-2, lad-2, ldb-1, lgc-39, lin-14, lin-59, lrch-1, M02E1.1, M117.1, madd-2, magu-2, mapk-15,
marc-5, max-1, mig-39, miz-1, mpz-1, ncam-1, nep-21, nhr-1, nhr-3, nhr-40, nlg-1, nlr-1, nrx-1, pac-1, pef-1, pitp-1, plc-1, plx-2, pqn-18, ptb-1, ptl-1, ptp-1, ptp-3, ptr-5, rgs-1,
rgs-6, rhgf-1, rig-1, rig-3, rpm-1, rpy-1, rrc-1, sad-1, sem-4, shn-1, sipa-1, slo-1, sma-9, smp-1, snf-11, soc-2, spc-1, spv-1, stn-1, sup-12, sup-37, syd-1, syd-9, syg-1, syg-2,
T13H5.1, T14B1.1, T19C3.4, T28D6.4, tag-278, tax-6, tmc-2, tmem-24, tpa-1, ttbk-7, ttx-1, ttyh-1, uig-1, unc-1, unc-10, unc-103, unc-115, unc-13, unc-14, unc-16, unc-18, unc-2, unc-36, unc-41, unc-43,
unc-44, unc-53, unc-7, unc-70, unc-73, unc-79, unc-82, unc-83, unc-9, vab-3, W03G11.4, W06H8.6, wdr-62, Y43F8C.3, Y54G2A.26, Y64G10A.7, Y67D8C.9, Y97E10AR.1, Y97E10C.1, zag-1, zfh-2, zfp-1, ZK265.7, ZK287.1, zoo-1
